GO term: gravitaxis
Species: Drosophila melanogaster
Database: Gene Ontology annotations
Description: The directed movement of a motile cell or organism in response to gravity.
Identifier: GO:0042332
Synonyms: geotactic behavior; geotactic behaviour; geotaxis; gravitactic behavior; gravitactic behaviour; taxis in response to gravitational stimulus
Parent terms: is a response to gravity; is a taxis
Child terms with annotated genes: negative gravitaxis (7)
Aspect: biological process
Evidence codes: IDA direct assay; IMP mutant phenotype

Genes annotated directly (21):
- shep (alan shepard): involved in, IMP PMID:16594976
- l(3)L1231 (lethal (3) L1231): involved in, IMP PMID:16594976
- cry (cryptochrome): involved in, IMP PMID:12042820
- Pen (Pendulin): involved in, IMP PMID:12042820
- Hipk (Homeodomain interacting protein kinase): involved in, IMP PMID:16594976
- esg (escargot): involved in, IMP PMID:16594976
- lov (jim lovell): involved in, IMP PMID:16594976
- CG34353 (uncharacterized protein): involved in, IMP PMID:16594976
- CG3857 (uncharacterized protein): involved in, IMP PMID:16594976
- nmo (nemo): involved in, IMP PMID:12042820
- Nup205 (Nucleoporin 205kD): involved in, IMP PMID:16594976
- yuri (yuri gagarin): involved in, IMP PMID:16594976
- Pdf (Pigment-dispersing factor): involved in, IMP PMID:12042820; IDA PMID:16242402
- Cka (Connector of kinase to AP-1): involved in, IMP PMID:16594976
- br (broad): involved in, IMP PMID:16594976
- dlg1 (discs large 1): involved in, IMP PMID:16594976
- Pdfr (Pigment-dispersing factor receptor): involved in, IDA PMID:16242402
- CG6330 (uncharacterized protein): involved in, IMP PMID:16594976
- CG32100 (uncharacterized protein): involved in, IMP PMID:16594976
- w (white): involved in, IMP PMID:16594976
- CG10543 (uncharacterized protein): involved in, IMP PMID:16594976

Further genes annotated to more specific terms (6):
CCDC151 Clic iav nan pain pyx
